# Metaphyseal Widening

Organism: Homo sapiens
Source: Harmonizome dataset DisGeNET Gene-Phenotype Associations
Set type: phenotype
Association: gene-phenotype associations curated from genetic association studies
Measurement: genetic association by data aggregation from genome-wide association and other genetic association studies

Abnormal widening of the metaphyseal regions of long bones. (Human Phenotype Ontology, HP_0003016)

Genes (42):
ABCC9, ACAN, ACVR1, ALG9, ANKH, ARCN1, ARSB, ATP7A, B3GALT6, CANT1, CCN6, COL11A2, COL2A1, CSF1R, CTNS, DDRGK1, DNAJC21, DYM, DYNC2H1, EFL1, GALNS, GLB1, GNPTAB, HSPG2, LIFR,
LMNA, LRP5, MATN3, MMP13, MMP2, MMP9, NSMCE2, PCYT1A, PITX1, SBDS, SFRP4, SLC39A13, SRP54, TRIP11, WDR19, XYLT1, ZMPSTE24

Link: https://www.disgenet.org/browser/0/1/0/C1849039
